Organism: Homo sapiens
Source: Harmonizome dataset COSMIC Cell Line Gene Mutation Profiles
Set type: cell line
Association: gene-cell line associations by mutation of gene in cell line
Measurement: gene mutation by data aggregation

Genes (276):
KDM3B, KIAA0319, MUC17, BFSP2, AQP7, CEP162, PHC1P1, MYOM2, SPI1, BANF2, OPRK1, TRIM64C, RFC2, SMO, KIAA1671, EXOSC2, PLCG2, DLG1, DCC, GLE1, OR9I1, RALYL, DCLRE1A, PAH, PEAK1,
SLC15A5, ITGA1, ANKRD27, ENPEP, NBPF14, DDX51, DNAH14, OR5D16, SDK1, OR10S1, COPS7A, TAS2R42, OR13A1, PPP1R26, TDRD5, MAS1, MYBPHL, HYDIN, FAT1, ATR, SDAD1, SUN1, CEL, TEX2, MAPK8IP3,
AMOTL1, FCRL1, PAK6, GOLGA4, WDR20, ZNF556, FRG2, ZFP62, SLC30A4, RAB11FIP1, MGAT5, PIK3C2G, ENOSF1, NLRP10, ZBTB35, DDHD2, MTCL1, RUSC2, CAND2, ERN2, ARSH, UBAC2, CDH23, XPC, DDX50,
CMTM2, ZRANB3, CCNB2, COL5A3, PARPBP, NKAIN2, WDR18, ASAP3, KCNS3, NUP205, DHX33, HCN3, VPS54, NR5A2, SIRT3, BPIFB2, GPR151, RHPN2, RPGRIP1, SLC75A1, FLG, RAB40C, MFSD2B, HLA-B, MX2,
MPDZ, ZNF106, TBC1D24, ENGASE, C1QTNF3, BAX, WDR17, NPY4R, PPP1R18, RP1L1, ALKBH7, SKP2, APOL2, FAM131B, ADGRL1, ERCC4, TARS1, AOX1, TLE6, ABTB2, LIPF, MAGEC2, AP4B1, SCGB2B2, SLC5A11,
CCR10, PTCD1, TTN, SPEN, UCP2, CRISP3, SPATC1, LGALS7, SDK2, ETV7, TUBA1B, DNAH1, STAG1, HMGXB4, BNC2, ACP1, PRRC2B, PHRF1, GTPBP3, CA1, TNC, RUNDC1, PTPRS, PRSS36, NXF5,
UNC5B, COL21A1, KMT2D, DNMT1, SEL1L3, CES4A, ZCCHC14, LZTS1, CEP95, ZNF235, CYP3A5, PSMC4, MMS19, ZNF99, MATN4, CRTC1, GPR148, RBP3, HM13, ZNF708, DNAJC13, PPT1, ADAMDEC1, ST8SIA1, NBEAL2,
ABCC2, UQCRC1, TET1, XRN2, LAMA5, GCNT3, TICAM2, TBL1XR1, TFCP2, OR4C3, PSMB7, NRAS, KRTAP19-1, TLE2, NRG2, IHH, SLC1A1, DNAH6, STAB1, QSOX2, SLC7A3, NDUFA7, ABCB6, ZNF521, SLC7A14,
JMJD1C, UHRF1, GALNT7, NHLRC1, KIF13A, ZFPM2, RRM2B, DDT, BCAR1, SQOR, COL2A1, LMLN, TAOK2, SACK1G, LIPG, HERC2, PCDHB5, MEX3B, LY6D, PRCC, YTHDC2, TTLL6, TRMT11, CLCNKB, RANBP17,
KRT9, IL13RA1, P2RX6, CACNG7, KCNJ15, ASTN1, ATP10B, SEC14L6, SCAMP5, TONSL, AMPD1, SLC49A4, DCDC2, SLC41A3, FAT4, NCAPD2, CNTNAP4, ZNF540, USP21, TMEM67, CHTF18, RNF38, MAST3, SMAD7, MUC2,
GABRA5, PLD4, TNFRSF6B, MYC, WDR90, CITED1, OSBPL5, MAGI1, PRR5, OBSCN, WNK3, KAT14, PIR, PLEKHM3, OSBPL2, NPM1, KIF22, CTRC, SOS2, LTBP1, SERPINA11, NELL2, MDN1, ESYT3, SLC30A8,
FUCA1

Set: OCI-AML3
Human acute myeloid leukemia cell line; established from the peripheral blood of a 57-year-old man with acute myeloid leukemia. (BRENDA Tissue and Enzyme Source Ontology, BTO_0004620)
